Organism: Drosophila melanogaster
Source: Alliance of Genome Resources disease annotations
Evidence codes: IEA electronic annotation

Associated genes (2):
- Tm1 (Tropomyosin 1): implicated via orthology, IEA based on TPM2 (Hsa)
- Tm2 (Tropomyosin 2): implicated via orthology, IEA based on TPM2 (Hsa)

Disease: congenital myopathy 23
A congenital myopathy that has material basis in heterozygous mutation in the TPM2 gene on chromosome 9p13.
Identifier: DOID:0110932
Synonyms: CAP myopathy, TPM2-related; CMYO23; NEM4; nemaline myopathy 4; nemaline myopathy 4, autosomal dominant; nemaline myopathy caused by mutation in the tropomyosin 2 gene
Parent terms: is a autosomal dominant disease; is a congenital myopathy
